Organism: Xenopus laevis
Source: Alliance of Genome Resources disease annotations
Evidence codes: IEA electronic annotation

Associated genes (2):
- hspb8.L (heat shock protein family B (small) member 8 L homeolog): implicated via orthology, IEA based on HSPB8 (Hsa)
- hspb8.S (heat shock protein family B (small) member 8 S homeolog): implicated via orthology, IEA based on HSPB8 (Hsa)

Disease: Charcot-Marie-Tooth disease axonal type 2L
A Charcot-Marie-Tooth disease type 2 that has material basis in mutation in the HSPB8 gene.
Identifier: DOID:0110174
Synonyms: autosomal dominant Charcot-Marie-Tooth disease type 2L; axonal Charcot-Marie-Tooth disease, autosomal dominant, type 2L; axonal Charcot-Marie-Tooth neuropathy, type 2L; Charcot-Marie-Tooth disease, type 2L; CMT2L
Parent terms: is a Charcot-Marie-Tooth disease type 2; is a autosomal dominant disease
